Compound: Dual Cathepsin L/JAK-IN-1
Species: Homo sapiens
Database: Probes & Drugs

Targets (5):
- CTSL (cathepsin L): biochemical pActivity 6.16
- TYK2 (tyrosine kinase 2): biochemical pActivity 6.76
- JAK2 (Janus kinase 2): biochemical pActivity 8.28
- JAK1 (Janus kinase 1): biochemical pActivity 6.47
- JAK3 (Janus kinase 3): biochemical pActivity 7.56
